male germ cell proliferation
Bos taurus, Gene Ontology annotations

The multiplication or reproduction of male germ cells, resulting in the expansion of a cell population.

Identifier: GO:0002176
Parent terms: is a germ cell proliferation
Aspect: biological process
Evidence codes: IEA electronic annotation; ISS sequence or structural similarity

Genes annotated directly (1):
- DMRT1 (doublesex and mab-3 related transcription factor 1): involved in, ISS; IEA
